Organism: Homo sapiens
Source: Enrichr library Achilles fitness
Set type: genes whose shRNA knockdown changes the fitness of a cancer cell line more than in other lines
Resource: http://www.broadinstitute.org/achilles

Fitness increased (78):
ABLIM3, ABO, ANXA8, ANXA8L1, APLP1, ARHGEF25, ASPH, CRYBB2, CYB561, DAG1, DDX3X, DDX41, DLST, EEF2, EIF2B2, ERBIN, EXOSC9, FBN2, GPR32, H2AC8, HNRNPM, HOXC8, KCNG4, KIF17, KITLG,
LPAR2, LRRK2, MAP3K7CL, MCM2, MICAL2, MYCBP2, NDUFB10, NIFK, NTRK1, OXSM, PAFAH1B1, PCDHGA5, PDCD4, PDE6A, PDE7A, POLR1B, PPARD, PPP2R2A, PSMC3, PTPN11, RAB35, RAD23A, RBBP6, RCN2, RDH10,
RNF34, RPL22, RPS6, SCRT1, SFTPB, SGO1, SIM2, SLC12A5, SLC5A11, SMC1A, SRSF1, TACC3, TAF10, TAF11, TFRC, THBS1, TMED2, TP53, TRAF1, TRIM45, TSHZ3, UBA1, UBR2, UFC1, UGGT1,
USP37, ZNF791, ZSCAN20

Fitness decreased (151):
DCP1A, CD99, ATCAY, MUL1, RETSAT, ZNF234, P2RY10, ADAMTS1, UGT1A7, FMNL1, PSIP1, NDUFA10, RAB15, CHRNB2, FBXW2, LEPROT, DEGS2, OR13A1, RALBP1, CHRNA4, TREML2, HSDL2, ZNF16, UMODL1, OPN1MW,
OR51V1, KCNA6, TUBGCP3, PRDM10, MYL12A, HTR2B, PDE6G, INSM2, DTX3L, PRPF38B, APBB1, PLPP4, MS4A4A, DDHD2, UGT1A4, ZEB2, TRIM7, C5, CHFR, KISS1R, CNTRL, EFNA2, ADK, PRDX6, NAAA,
SMPDL3A, IKBKB, SKA2, RAP2C, ANKRD17, ITPKA, LSAMP, WFDC10B, CLN8, MS4A2, SUGT1, ERG, CHRFAM7A, DLX6, WDR83, LIMD1, ADGRE5, RHBDD2, SPR, SLC25A40, FLCN, FRAT1, KAT5, PRKDC, CDKL4,
S100A10, EPHB1, TXN, ANXA4, SEC24D, SPTLC1, FAF2, WSB2, SLC39A1, PURA, OR2G3, LOC652119, IMPACT, MICU1, HMGCS2, PSME1, HCN1, TCN2, ARF5, COX4I1, SLC25A27, IRF2BPL, SLCO4A1, CLTA, HYAL1,
PYROXD1, MRGPRD, HSD17B2, GAB1, LRCH4, B3GNT2, AKNA, SLC16A14, ISL1, SLC25A33, TIPRL, SLC35E2B, SEC23B, SACS, GLRX2, GLS2, UBE3A, VAMP7, SATL1, PARP10, CITED2, GPR174, ADH6, INHBA, IFNA2,
OPN1MW2, LY75-CD302, AASDHPPT, STRN4, MOCS2, TMED7, VANGL1, CACNB4, OR1N2, CRACR2A, SPATS2L, PLA2G2A, GREB1, ZNF222, CLXN, SPOCK3, KIF5B, IKZF2, POC1A, BMP15, WFDC11, SRPRB, BST1, UVRAG, TAOK1,
CALB1

Set: CADOES1-bone
